microRNA set: EPH-ephrin mediated repulsion of cells
Species: Homo sapiens
Database: miEAA, miRPathDB Reactome mature

microRNAs (14):
hsa-miR-3678-3p, hsa-miR-4508, hsa-miR-449a, hsa-miR-34a-5p, hsa-miR-491-5p, hsa-miR-624-3p, hsa-miR-31-5p, hsa-miR-203a-5p, hsa-miR-655-3p, hsa-miR-425-3p, hsa-miR-451a, hsa-miR-574-3p, hsa-miR-6784-5p, hsa-miR-224-5p
